Organism: Homo sapiens
Source: CellMarker 2.0
Tissue: Skin
Condition: normal

Marker genes (15):
- CLDN5 (claudin 5): experiment (PMID 33238152, 33413690)
- SERPINE1 (serpin family E member 1): experiment (PMID 33413690)
- EC: experiment (PMID 33238152)
- CD34 (CD34 molecule): experiment (PMID 33958582)
- CLEC14A (C-type lectin domain containing 14A): experiment (PMID 34912121)
- VE-Cadherin: experiment (PMID 22496789)
- PHLDA1 (pleckstrin homology like domain family A member 1): experiment (PMID 34707088)
- CD74 (CD74 molecule): experiment (PMID 33413690)
- PECAM1 (platelet and endothelial cell adhesion molecule 1): reported as CD31; experiment (PMID 20155824, 22496789, 22724634, 24680387, 26741237, 28135608, 30179601, 32344053, 32488016, 32553158, 33413690, 33958582)
- CDH5 (cadherin 5): experiment (PMID 33958582, 35192691)
- EGFL7 (EGF like domain multiple 7): experiment (PMID 33413690)
- VWF (von Willebrand factor): experiment (PMID 28135608, 33238152, 34707088, 35192691, 35464471)
- CSF3 (colony stimulating factor 3): experiment (PMID 33413690)
- VE-cadheri: experiment (PMID 32553158)
- SLC12A2 (solute carrier family 12 member 2): experiment (PMID 34707088)

Cell type: Endothelial cell, Skin
Cell Ontology: CL:0000115
Papers: Decreased lymphatic vessel counts in patients with systemic sclerosis: association with fingertip ulcers. Arthritis and rheumatism 2010 (PMID 20155824) | Efficient commitment to functional CD34+ progenitor cells from human bone marrow mesenchymal stem-cell-derived induced pluripotent stem cells. PloS one 2012 (PMID 22496789) | Evaluation of electrospun (1,3)-(1,6)-beta-D-glucans/biodegradable polymer as artificial skin for full-thickness wound healing. Tissue engineering. Part A 2012 (PMID 22724634) | Cell transplantation therapy for a rat model of secondary lymphedema. The Journal of surgical research 2014 (PMID 24680387) | Novel method to improve vascularization of tissue engineered constructs with biodegradable fibers. Biofabrication 2016 (PMID 26741237) | EGF and hydrocortisone as critical factors for the co-culture of adipogenic differentiated ASCs and endothelial cells. Differentiation; research in biological diversity 2017 (PMID 28135608) | Lineage Identity and Location within the Dermis Determine the Function of Papillary and Reticular Fibroblasts in Human Skin. The Journal of investigative dermatology 2019 (PMID 30179601) | Single-cell transcriptomics combined with interstitial fluid proteomics defines cell type-specific immune regulation in atopic dermatitis. The Journal of allergy and clinical immunology 2020 (PMID 32344053)
